GO term: photosystem II reaction center
Species: Arabidopsis thaliana
Database: Gene Ontology annotations
Description: An integral membrane complex containing P680, the chlorophyll a molecule that functions as a primary electron donor. In the light, functioning as a water-plastoquinone oxidoreductase, it transfers electrons from water to plastoquinone.
Identifier: GO:0009539
Synonyms: photosystem II reaction centre
Parent terms: is a membrane protein complex; part of photosystem II
Aspect: cellular component
Evidence codes: IEA electronic annotation; TAS traceable author statement

Genes annotated directly (1):
- psbC (photosystem II 44 kDa protein): part of, TAS PMID:9681024

Genes annotated directly: part of, IEA (8):
psbE, psbF, psbI, psbJ, psbK, psbL, psbT, psbZ
